Organism: Homo sapiens
Source: DSigDB
Evidence: approved drug, ChEMBL activity

Targets (4):
- RORC (RAR related orphan receptor C): Potency 18833.6 nM
- ALDH1A1 (aldehyde dehydrogenase 1 family member A1): Potency 25118.9 nM
- CXCL8 (C-X-C motif chemokine ligand 8): Potency 66824.2 nM
- TP53 (tumor protein p53): Potency 31622.8 nM

Compound: ribavirin
